# Loeys-Dietz syndrome 4

Organism: Homo sapiens
Source: Alliance of Genome Resources disease annotations
Evidence codes: IAGP association of genotype and phenotype

A Loeys-Dietz syndrome that has material basis in heterozygous mutation in the TGFB2 gene on chromosome 1q41.

Associated genes (1):
- TGFB2 (transforming growth factor beta 2): implicated, IAGP

Identifier: DOID:0070233
Synonyms: Aneurysm, aortic and cerebral, with arterial tortuosity and skeletal manifestations; LDS4
Parent terms: is a Loeys-Dietz syndrome
